microRNA set: intracellular sterol transport (GO:0032366)
Species: Mus musculus
Database: miEAA, GO Annotations indirect mature

microRNAs (30):
mmu-let-7b-5p, mmu-miR-1187, mmu-miR-1198-5p, mmu-miR-124-3p, mmu-miR-1298-5p, mmu-miR-149-5p, mmu-miR-17-5p, mmu-miR-188-5p, mmu-miR-19b-3p, mmu-miR-205-5p, mmu-miR-297b-3p, mmu-miR-301b-3p, mmu-miR-362-5p, mmu-miR-466a-3p, mmu-miR-466a-5p, mmu-miR-466d-3p, mmu-miR-466d-5p, mmu-miR-466e-3p, mmu-miR-466e-5p, mmu-miR-466i-5p, mmu-miR-466k, mmu-miR-466l-5p, mmu-miR-466n-3p, mmu-miR-466p-5p, mmu-miR-467g,
mmu-miR-511-3p, mmu-miR-669f-3p, mmu-miR-669m-3p, mmu-miR-7b-5p, mmu-miR-9-5p
